Organism: Homo sapiens
Source: Enrichr library Rummagene signatures
Set type: gene sets mined from supplementary tables of open-access papers
Resource: https://rummagene.com/

Labelled down (17):
CEBPA LGMN GPX4 HGF APOD ANGPT1 PSMD5 PRKCE GGT5 PSMB2 COL3A1 SNAI2 SORBS1 PSMD14 RBP4 ADH4 IGF1

Set: PMC9538974-JCB 202111137 TableS3.xlsx-AD16 EX527 Down Genes GO BP-Unnamed 19
Study: PMC9538974
